Factor: Top2a (topoisomerase (DNA) II alpha)
Species: Mus musculus
Database: ChIP-Atlas target genes
Method: ChIP-seq peaks within 1 kb of the transcription start site, averaged over public experiments; at most 1,000 genes are listed

Genes ranked by mean peak score (26):
Sspn, Birc6, Asmt, Oasl1, Slc35h1, Pih1d2, Nkapd1, Clip1, Exosc9, Prkar1a, Tti1, Rprd1b, Nup133, Krtap16-1, Rpl9, Lias, Dux, Selenot, Sfi1, Zfc3h1, H1f2, Ap1g1, H2bc6, H1f4, Usp37,
Cnot9
